GO term: CNTFR-CLCF1 complex
Species: Macaca mulatta
Database: Gene Ontology annotations
Description: A protein complex that is composed of two soluble ciliary neurotrophic factor receptor alpha subunits (product of the CNTFR gene) and two molecules of cardiotrophin-like cytokine factor 1 (product of the CLCF1 gene). The complex is secreted into the extracellular space.
Identifier: GO:0097059
Parent terms: is a extracellular protein-containing complex
Aspect: cellular component
Evidence codes: IBA biological aspect of ancestor; IEA electronic annotation

Genes annotated directly (1):
- CNTFR (ciliary neurotrophic factor receptor): part of, IEA; IBA
